Organism: Saccharomyces cerevisiae S288C
Source: Gene Ontology annotations
Aspect: biological process
Evidence codes: IEA electronic annotation; IGI genetic interaction; IMP mutant phenotype

Genes annotated directly (4):
- ALD4 (aldehyde dehydrogenase (NADP(+)) ALD4): involved in, IGI with ALD6 PMID:10919763; IEA
- ALD5 (aldehyde dehydrogenase (NAD(P)(+)) ALD5): involved in, IMP PMID:15256563; IEA
- ALD6 (aldehyde dehydrogenase (NADP(+)) ALD6): involved in, IMP PMID:11870853
- TDA9 (Tda9p): involved in, IMP PMID:23240040

GO term: acetate biosynthetic process
The chemical reactions and pathways resulting in the formation of acetate, the anion of acetic acid.
Identifier: GO:0019413
Synonyms: acetate anabolism; acetate biosynthesis; acetate formation; acetate synthesis
Parent terms: is a acetate metabolic process; is a monocarboxylic acid biosynthetic process
